GO term: glucose-6-phosphatase activity
Species: Drosophila melanogaster
Database: Gene Ontology annotations
Description: Catalysis of the reaction: D-glucopyranose 6-phosphate + H2O = D-glucose + phosphate. D-glucopyranose is also known as D-glucose 6-phosphate.
Identifier: GO:0004346
Parent terms: is a sugar-terminal-phosphatase activity
Aspect: molecular function
Evidence codes: IBA biological aspect of ancestor; IEA electronic annotation; ISS sequence or structural similarity

Genes annotated directly (1):
- G6P (Glucose-6-Phosphatase): enables, IEA; ISS; IBA
